# mesothoracic ventral denticle belt

Organism: Drosophila melanogaster
Source: FlyBase phenotype annotations (phenotypic class, or the anatomical structure affected)

Any ventral denticle belt (FBbt:00005201) that is part of some mesothoracic segment (FBbt:00000018).

Genes whose perturbation gives this phenotype (21):
- kni (knirps): kni<2FKE.eve> PMID:11518507
- hth (homothorax): hth<5E04>; hth<C1> PMID:9346235
- hop (hopscotch): hop<2> PMID:9784499
- Sce (Sex combs extra): Sce<33M2> PMID:12963114
- kis (kismet): kis<1> (germline clone) PMID:10021337
- vah: vah<1>
- tkv (thickveins): tkv<4> (maternal effect) PMID:8044837
- Scr (Sex combs reduced): Scr<hs.PZ> (heat sensitive) PMID:7900989
- fs(2)mel4 (female sterile (2) maternal effect lethal 4): fs(2)mel4<2> (maternal effect); fs(2)mel4<1> (maternal effect)
- odd (odd skipped): odd<unspecified>; odd<1>
- Stat92E (Signal-transducer and activator of transcription protein at 92E): Stat92E<06346> PMID:9784499
- ftz (fushi tarazu): ftz<14> PMID:4079981
- nanos (nanos): nanos<bcd.3UTR> (maternal effect) PMID:1423595
- Raf (Raf oncogene): Raf<LE78> (maternal effect, somatic clone) PMID:12050143
- ftz-f1 (ftz transcription factor 1): ftz-f1<209> PMID:14654217
- ptc (patched): ptc<8> PMID:1653907; ptc<9> PMID:1653907
- exd (extradenticle): exd<EM5> PMID:1976570
- wg (wingless): wg<l-17> PMID:8288125
- Abd-B (Abdominal B): Abd-B<r.hs> PMID:8105875
- Ino80 (INO80 complex subunit): Ino80<Δ4> PMID:20545766
- dsh (dishevelled): dsh<3> PMID:8288125

Identifier: FBbt:00002763
Parent terms: is a ventral denticle belt; part of larval mesothoracic segment
